Organism: Homo sapiens
Source: CellMarker 2.0
Tissue: Duodenum
Condition: normal

Marker genes (1):
- CD3: experiment (PMID 30138736)

Cell type: T cell, Duodenum
Cell Ontology: CL:0000084
Papers: Duodenal and Rectal Mucosa Inflammation in Patients With Non-celiac Wheat Sensitivity. Clinical gastroenterology and hepatology : the official clinical practice journal 2019 (PMID 30138736)
